# negative regulation of exit from mitosis

Organism: Homo sapiens
Source: Gene Ontology annotations
Aspect: biological process
Evidence codes: IDA direct assay

Any process involved in the inhibition of progression from anaphase/telophase (high mitotic CDK activity) to G1 (low mitotic CDK activity).

Genes annotated directly (1):
- RGCC (regulator of cell cycle): involved in, IDA PMID:17146433

Identifier: GO:0001100
Synonyms: down regulation of exit from mitosis; down-regulation of exit from mitosis; downregulation of exit from mitosis
Parent terms: is a regulation of exit from mitosis; is a negative regulation of mitotic cell cycle phase transition
Regulates: negatively regulates exit from mitosis
